Organism: Escherichia coli K-12
Source: Gene Ontology annotations
Aspect: cellular component
Evidence codes: IDA direct assay; IPI physical interaction

Genes annotated directly (3):
- dnaE: part of, IPI PMID:18663010; IDA PMID:368075
- holE: part of, IPI PMID:18663010; IDA PMID:368075
- dnaQ: part of, IPI PMID:18663010; IDA PMID:368075

GO term: DNA polymerase III, core complex
The DNA polymerase III core complex consists of the alpha,epsilon and theta subunits and is carries out the polymerase and the 3'-5' exonuclease proofreading activities.
Identifier: GO:0044776
Parent terms: is a nuclear protein-containing complex; part of DNA polymerase III complex
